Webb-Dattani Syndrome
Rattus norvegicus, Rat Genome Database disease ontology annotations

An autosomal recessive disorder characterized by frontotemporal hypoplasia, globally delayed development, and pituitary and hypothalamic insufficiency due to hypoplastic development of these brain regions. Patients present soon after birth with multiple pituitary hormonal deficiencies and subsequently develop microcephaly, seizures, and spasticity. Other features include postretinal blindness and renal abnormalities.

Identifier: DOID:9005676
Synonyms: ARNT2-RELATED CONDITION; hypothalamo-pituitary-frontotemporal hypoplasia with visual and renal anomalies; WEDAS
Parent terms: is a microcephaly; is a blindness; is a epilepsy; is a kidney disease; is a Muscle Spasticity
Evidence codes: ISO sequence orthology

Genes annotated directly (1):
- Arnt2 (aryl hydrocarbon receptor nuclear translocator 2): ISO from OMIM; ISO from ClinVar PMID:25741868
